Organism: Homo sapiens
Source: Harmonizome dataset CTD Gene-Disease Associations
Set type: disease
Association: gene-disease associations by manual literature curation
Measurement: association by literature curation

Genes (1832):
KRAS, SMAD3, CDKN1B, HMGA1, INHBA, PROM1, CSF3, MYC, CDKN1A, MDM2, JUN, CCND1, ID3, VCAM1, RB1, ATF3, CYP1B1, PCNA, H2AX, PTEN, BAD, BCL2, CDK1, GADD45A, EGFR,
CCNB1, THBS1, CDK2, TFF3, CCNG1, AKT1, CYP1A2, PTGS2, ABCC1, TFPI, BAX, G0S2, GJA1, COL6A3, GSK3B, CTNNB1, AURKA, MAPK3, DUSP1, CASP3, SQSTM1, MAD2L1, NR3C1, NEDD9, AGR2,
ABCC2, LDHA, IGFBP3, EPHX1, TP53, ERBB3, CASP9, AR, NFKB1, BBC3, CHUK, TNF, CTSH, MELK, MAP2K1, CDKN2A, BUB1B, TOP2A, GSTP1, UNG, KRT5, BAK1, SOD2, MAPK1, MCL1,
PARP1, TFF1, FAM107A, ERBB2, CXCL14, BIRC5, CASP7, MYBL2, NRP1, UBE2C, MGMT, ESR1, ABCG2, CAV1, TNFSF10, IGF1R, MMP3, LHB, WNT5A, TK1, CASP8, FKBP5, COL1A2, CLDN4, SPRR2A,
NFKBIA, XRCC6, GADD45G, KLF2, TYMS, FOS, CDC25C, EGR1, STMN1, STAT3, UGT1A1, XRCC1, CDC20, CYP1A1, IGFBP4, ABCC5, APEX1, MKI67, PGR, RELA, ID1, DNMT3A, HDAC2, CFLAR, RRM2,
DNMT1, GDF15, ABCC3, CCNB2, CYP19A1, OLFML3, DDIT3, STAT1, FABP3, COL3A1, CLU, HSPA1B, BRCA1, TGFB2, FADD, CEBPB, TNFRSF10A, SPAG5, IGFBP2, ENC1, MMP9, CXCR4, PCP4, HDAC1, XBP1,
ERCC2, BTG1, KLF4, HMGB2, HMOX1, BTG2, MAPKAPK2, ATF4, NQO1, PPARG, MAPK8, MCM2, NAMPT, PMAIP1, TGFB1, MCM6, COL1A1, CCNE1, PPP1R2, KRT13, TNFRSF10B, CXCL12, CCNA2, CENPA, CASP1,
FHL2, BMP4, DHFR, GCLC, SLC3A2, BCL2L1, ZEB1, AKAP12, FN1, NR4A1, SPARC, VEGFA, NRIP1, LBP, IL1A, PRC1, DHRS3, KIF23, GLB1, PKP2, COMT, BIRC3, CASP2, FKBP4, NR1I2,
SOX4, MYB, PLA2G4A, OLFM1, GPX1, ABCB1, TIMP3, RAD51, ATP5PO, UGCG, TNFRSF11B, FSHB, ASS1, SLC2A1, PTK2, GLI1, STC2, TGFA, CFTR, AKT2, SPSB1, TMPO, GJB2, SULT1A1, TGFBI,
CCN1, KIT, FGF2, GSTO1, CSF1, COL12A1, INSIG1, IL1RN, CD38, CDKN2C, H2AZ1, CD8A, GNRHR, LAMC1, XIAP, ITGB3, RAMP1, GFRA1, KRT19, STAR, RRM2B, OXTR, SOX2, SERPINB2, KIF20A,
GREB1, CDKN3, TNC, CCND2, HSF1, GHR, CDC25B, CDH1, CCL2, HSPB1, CTSB, MAPT, WAS, ANO1, SMAD2, CKB, ID2, BHLHE40, ERCC1, C3, IL6, ALDOA, SFRP2, WARS1, CD44,
MYH10, DDIT4, CYCS, ITPR1, EGF, RSAD2, PTPRC, CKS1B, SLC39A8, LTBP2, HSPE1, SLC6A6, HIF1A, ESR2, CDKN1C, RBM24, MBP, AURKB, TSC22D1, PTTG1, NHERF1, KRT17, FAS, RFC3, REV3L,
MAPK14, AQP3, ECE1, MAPK10, XRCC5, LIFR, CEBPA, SULT2A1, CSF1R, LIG1, MAP3K8, ATF5, PLPP2, YWHAE, BDNF, HSPD1, ECT2, LEF1, PRNP, PDGFA, ADAMTS9, IGF1, ALCAM, WNT4, FEN1,
ALPG, MYOD1, LGALS3, CDK6, CCL5, CEBPD, SLC31A1, MCM7, RACGAP1, IFNG, LHCGR, IGFBP6, ISG15, GLUL, HSPA8, S100A8, MYCN, MMP1, CCN2, ALB, B4GALT1, FCGR2B, APAF1, MET, CD36,
MMP2, TCF4, LITAF, SPP1, KRT18, EPCAM, ELK1, CLCA1, LTBR, APOB, TERT, CYP3A4, LMNB1, NME1, HAND2, FTH1, MAP2K2, BIRC2, SULT1E1, MAP3K1, HERPUD1, HPRT1, FASLG, PLA2G2A, KLF5,
PTGER4, ADCY7, NFE2L1, EIF4E, KRT8, CTTN, CD68, ALDOC, CCND3, SKP2, MAPK13, SP3, CA12, GDF10, DKK1, ODC1, SLC2A4, GPX3, THBD, COL6A2, GPRC5A, CAMK2N1, SPRR1A, E2F3, CLDN7,
FSHR, CCN3, VDR, ERBB4, CLDN5, NCOA2, JAG1, SERPINH1, SOCS3, AHR, MARCKS, CSNK2A2, H2BC21, AREG, HSPA1A, LTF, CRYAB, SGK1, SLC7A5, IKBKB, MOK, FZD2, RPS27L, PIM1, CXCR6,
TPI1, ILK, PDPK1, ACTA2, HOXA10, AMFR, SHISA5, SOD1, SP1, CHEK1, BID, ANXA3, PLK1, CXCL5, APP, MAPK9, SERPINB5, PRKACA, LY6E, PLK2, SERPINE1, CD14, USP18, IHH, ABCC11,
CD24, IFITM1, FAM3D, SMC2, TIA1, HES1, SLC6A14, TXNRD1, CTSD, TSC22D3, FOSL1, XRCC3, MDK, CDC6, HSPA4, MGP, IL2, GRB10, LGALS3BP, PLK4, ARG2, CITED2, UGT1A8, IL1B, RBBP4,
PADI2, TUBB, LMCD1, LUM, FBLN1, SRM, NFE2L2, CCL11, CDH2, CAT, PRIM1, F2, ITPK1, NCOA3, PSMA4, MX1, PRLR, PTCH1, NCAPG, UBE2T, MT1A, TAGLN, ALAS1, SLC16A1, EEIG1,
ARL3, TCF21, NOS2, EBP, KLK3, PSAP, ASAH1, CSNK2A1, POSTN, C1QA, ADD3, ADIRF, SIRT1, MECP2, TFPI2, INHBB, HTRA1, NFIX, ABCB4, TPM1, HOMER2, FMOD, FOXO3, SHBG, PNP,
ZFP36L1, TACC3, SQLE, SLC2A2, ALAS2, MAP2K3, GMNN, RUNX1, PDK4, PPAN, MEN1, FGF5, PRKCA, IGFBP5, SRC, PPP1R12A, THY1, ALDH1A3, MUC1, GSTT1, S100A9, FAM20C, RPL6, PLOD2, BCAT1,
EIF5A, ARHGDIA, JUND, ENO3, NFIB, LMNB2, CTNND2, SRI, SHC1, HSPA9, PPP1R3C, IFIT3, CALR, HSD11B1, KIF3A, CXCL8, JUNB, PTPN21, TBK1, BMP5, MYO18A, ARG1, ATP2A2, BNIP3, HSPA4L,
CISH, MYH6, VCAN, RGS2, GAPDH, PLAT, MAFB, CASP6, TUBB4B, PKM, CKM, APOE, GPX2, ITGA5, MTHFD2, ETS1, JAK3, RPA3, DDX6, LPP, ZFAND5, CDC45, HOXD8, RHOA, PROS1,
STAT5A, NREP, FOLR1, ARNT, RAC1, ITGA6, DMD, KPNA2, AOX1, PCLAF, FBN1, COL18A1, ADA, GATA4, BMP7, EIF5, DUSP6, GADD45B, FANCC, KISS1, RGS10, UCK2, HSP90AB1, MAPK7, SESN1,
TXLNA, SLC7A11, CTSS, IFIT1, NFKB2, AQP9, ACSL1, HINT1, POLD4, TRAF3, MACF1, KRT23, IER3, NEXN, DGAT2, ALDH1A1, IRS1, TXNIP, SRXN1, CTSC, FBXO32, DES, KIF2C, GAL, PDIA4,
CUX1, HHIP, FXYD3, CENPU, SMAD7, HAS1, AFP, RAN, FADS1, CENPF, ITGA1, KCTD12, FZD5, ARID5B, DLK1, CDK4, MMP7, SELENBP1, LPL, FUBP1, FAM107B, GSTM1, CD55, SLC22A7, HSP90B1,
DNMT3B, ARPC3, CAPN9, POR, IL10, NCOA4, TFAP2C, CDK5R1, SMO, L1CAM, TSPAN8, CXCL10, PLPP3, EP300, HSPA2, PPP1R1B, NID2, VAV3, MAP4, SIAH2, EFHD1, EIF2S2, SNCA, CKS2, GSTT2,
LDHB, GATA3, PLA2G2D, F3, MYLK, CLDN1, SAT1, UBE2L6, LTBP1, PTGS1, EEF1A1, PHGDH, RBP1, P4HB, GRN, SLC30A1, NUSAP1, E2F1, BUB1, EMP2, SKAP2, TNS3, PERP, NCF2, FNBP1,
ABCC9, RANBP1, LCN2, IGFBP1, HGF, BAG3, MAP2K6, HMGCS1, SETD7, RASA4, RPL38, RASGRP1, HNRNPU, TFAP2A, RHOU, LGALS8, CD4, FCGR2A, GPSM2, DCN, BRCA2, NR1I3, ACTB, ENO2, FST,
RET, CPT1A, GCLM, FANCI, DHRS2, LRG1, CYP2F1, ST3GAL5, DUSP8, MYH7, EDN1, CTPS1, KRT14, TAF5, TPP1, HYAL2, ALOX12, TMEM40, NOTCH2, CRIP1, NFIC, VLDLR, DHCR24, FABP4, CSF2,
PDX1, DCT, RGS1, QSOX1, IFITM3, ELAVL1, MT-CO2, DUSP2, HAO2, MPO, UGT1A3, ACLY, TGFB3, GCK, EPB41L2, GPC1, CRHBP, RFC5, CBFA2T3, PIK3R3, GINS1, S100A16, AIFM1, HSP90AA1, FAM234B,
S100A6, CHI3L1, MRAS, LSP1, KRT7, PSMB10, SRGN, ENPP2, HNF4A, PRKCD, CP, BECN1, CCR2, TP53I3, NBN, WFDC2, RAD51C, HNRNPH1, SPON1, MRC1, EIF4G1, BSG, ATP1B3, CELF2, MTSS1,
MPHOSPH9, RGS13, FOXO1, HBB, PLAU, GFAP, COX5A, SLCO2A1, PYGM, TP53INP1, TNFRSF1B, ABCC4, NAT1, PDGFRA, DST, EPOR, CPXM1, SNED1, MYF5, PPP2R2C, IFRD1, LGALS1, MSMO1, TMSB4X, SMC4,
SLC27A1, CAMK4, CSRP3, NOS3, UGT2B17, LMNA, FDPS, RAF1, THRA, ITGB6, DYNLL1, SLC40A1, CALD1, KIF15, DIO2, PRMT1, ZBTB16, NRARP, HEG1, UBL3, DEPTOR, SKIC8, MT2A, NOTCH1, EEF2,
MAP1LC3B, KDR, RGS5, PLSCR1, KRT1, ANKRD1, BACH1, ESRRA, H1-0, PGK1, MTOR, IDI1, DNAJB1, GRIN2B, LAMB3, MTUS1, ACKR3, CAPG, NCOR2, ELF3, USP2, BEX4, CDC42EP1, PKN2, F2R,
NRG1, HSD3B1, SLC2A3, KCNN4, LAMP2, FLT1, CCNE2, TOB1, GRB2, TNFRSF1A, GSR, HMGCS2, GNAS, PDZK1, SLC16A3, TMEM97, CTSL, SPRR1B, TIMP1, WDR3, KAZN, HOXB6, FAM43A, FGFR2, IGF2R,
PSMB8, ITGB5, CLK1, SHH, GRIA2, ANLN, PGF, ELOVL5, FDFT1, CRP, SERPINB4, IL1R1, PSMB1, DFFA, PRKG1, BAG1, PSRC1, FOXA2, MAL, CSK, CRABP2, MIRLET7C, TNNC2, SAC3D1, PSMB4,
PLTP, CDT1, CPE, TSC2, EFNB2, NDC80, FMO5, KLF6, CCL7, GEM, TMSB10, TGM1, ACADL, LCK, HAS2, AVPR1A, TSPAN12, EHF, BIRC6, TMTC1, CUL5, DDX3Y, DOK4, PPARD, CYP11A1,
COL5A1, PAPSS2, MAP2K4, IL18, PIK3R1, G6PD, HIPK2, MFGE8, NFAT5, CGA, TRIP13, FMO3, BUB3, GNA11, PLOD1, CDCP1, TFCP2L1, RALGAPA1, PLEK2, BCL3, RELN, ACTC1, BMP6, SERPINE2, AHNAK,
TGFBR2, DRG2, MAFF, HSPH1, NR5A2, COL6A1, SMAD4, TNFRSF9, VIM, PSCA, SNRPA1, ATP9A, SPART, GRIN1, OGG1, RUNX2, HSPA5, PSMB5, CHRNA4, PRKCE, SOCS1, HRAS, TFRC, CA2, PRKCB,
PF4, KLHL24, TUBB6, MCM10, GAS2L3, SOSTDC1, PKD1, SGCB, UBA7, CORO1C, MFAP2, TAOK1, ACTN2, ITGB1, HSD11B2, EPO, KRT10, DBP, CEACAM1, RARA, ANXA2, FHL1, ANPEP, UPP1, IDH2,
ATP2B1, SERPINA5, CYBA, UAP1, GALR2, TNFSF14, ADM, MLPH, TLL2, EGR3, ITGAV, ETS2, EZH2, ANXA5, KIF14, VCL, JCHAIN, F7, DUSP4, ANAPC1, WDR4, NDRG2, TLR2, RGS16, RORA,
POU5F1, MEF2C, PTX3, BCL2L11, KEAP1, ASNS, FOXN3, RASGRF1, CDK16, TAP1, CSPG4, MGST3, ZWINT, PRPS2, IRF7, SPRY1, SATB1, FASN, ASPM, NFKBIZ, SLC29A1, RAD51AP1, E2F8, BIRC7, STARD3,
IGF2, EML2, ZFPM1, BCL6B, MFN2, STK38, TYMP, PIR, WNT7A, ZBP1, NEK4, UQCRB, RBP4, PLXDC2, KITLG, SFPQ, VASN, ANXA1, ACOX1, SLC38A2, CFD, CTSK, SFN, SNAI1, ACP5,
GBP2, PLD3, TRIM28, SMTN, ESPN, TIAM1, CD163, SRPRA, RGS4, TP63, PBK, GLRX, PTPN1, CCNF, CD74, MSH6, VWF, UBC, HMMR, NCOR1, PROC, CYP17A1, RAP1GAP, PTPN13, CDK2AP2,
PIK3C2A, FILIP1L, PTPRJ, DAD1, LY6D, MRPS18B, CDV3, EREG, HSPB8, GPAM, PTGDS, ZNF703, PADI1, RELB, WEE1, ALPL, KDM5B, BCAT2, CD81, ANK1, MATR3, FGD4, IFRD2, NNAT, CFB,
BCL6, S100A10, PFKFB3, GRIA1, PRL, GSTA2, NUPR1, EMP1, UHRF1, BNIP3L, PCK2, MT-ATP6, CAP2, TJP3, KLF13, RFC2, LGALS7, HK2, SOX9, ENO1, CCL21, HNRNPL, UGDH, TAT, C1S,
ADRB3, SPRR2D, VBP1, ABCA5, ADCY6, NUCKS1, DEK, IFI6, TNNI2, MLLT11, TINF2, YPEL5, TRIB3, TPM3, GPNMB, SERPINC1, FOSL2, CDC25A, SLC20A1, GAS6, SLK, CD3D, OGN, MAPRE1, MBNL1,
PTPRE, DDAH2, EZR, COL4A1, SOCS2, IL1R2, IRF3, TDG, RANGAP1, COX6A1, NEK6, MYL1, ATP6V1B2, CLTC, ARAF, NGEF, ASCL1, ZUP1, NBEA, CALM1, STRA6, HADH, LAMA2, ABLIM1, SLC12A4,
UBE2L3, MYL2, LBH, ATXN3, GSPT1, MBD1, ARHGAP18, GUSB, PMP22, CDC42, MCM4, ILF3, IL4R, MEST, UCHL1, SLC15A2, DUSP14, PZP, MSH2, AKR1C3, HSD17B4, RPS6KB1, JAK1, TNFRSF10C, DNAJB4,
DPP4, GGA3, MRPS17, SCD, EHMT2, TRIM16, DTYMK, EEF1A2, KRT15, ECM1, CSE1L, PTGES, SYNJ2, PTPRG, MSX2, RRS1, CXCL9, ATP1B1, IL4, CYP7A1, SPRR2C, ALDH2, ATP5F1D, MSLN, OXCT1,
BLNK, SCGB1A1, DPYSL3, SDCBP, RHOQ, CDH5, PNPLA3, CYC1, TYROBP, CD86, CYP7B1, DDC, HM13, ADAM9, GALNT4, EVI2A, INMT, FANCA, CPXM2, SRRT, HCK, ZMYND10, LRRFIP1, SET, LEFTY2,
NME4, IMPDH2, IL17RB, TACSTD2, NCAPD2, RPN2, UBQLN4, POLL, VPS8, CCNG2, KLF9, THRSP, STK17B, DLC1, MYO5A, CAMKK2, CDC34, LRP8, HDAC3, HDAC4, CAVIN3, PAPPA, TRAF4, CACYBP, MFAP4,
TCF7L2, TRAP1, SGO1, GSTA4, PMEPA1, SDS, PINK1, CRK, SFXN1, COL8A1, CAPRIN1, RUNX3, CHST7, FCHO2, MTMR2, CXCL1, ELMO3, UGT1A10, WNT7B, POLR2J, LEP, NCOA1, DSP, TNFRSF25, NET1,
GAD1, RAB14, ARPC1B, SLC1A2, DSC2, NASP, MDM4, ST3GAL1, TNNC1, STAT4, SELENOP, CACNA2D1, PRKAR2B, PCSK6, GCHFR, MKNK2, ATF2, CCL8, PTMS, CASP10, OCLN, NKAIN1, GRIN3B, MRPL40, USP8,
PHF7, MAK16, MRPS33, TMPRSS4, IFI30, CDCA7, PFKM, ETFB, NAB2, ARHGDIB, CRISPLD2, DNAJB9, B2M, FGA, ACTN1, IFNA1, OPTN, STOM, FLNB, FBN2, BCAR3, CDK5, KAT2B, DLAT, DPYD,
HPGD, GSTA3, GSS, NUP133, EIF2S1, TRIM2, SCUBE2, MIR34B, ARL6IP5, BCL2L12, YWHAQ, FSTL1, PEPD, SERF2, RTN2, SPSB3, MAZ, MMD2, ZFP36, INSR, PSMA5, LXN, H2AC6, CHORDC1, PALLD,
STAT2, NGF, TNFRSF12A, RHOB, CYB5A, ANP32A, MMP14, CEP55, OXT, WSB1, FGFR1, KMT2A, SORL1, F8, BGN, ISYNA1, ANKH, DDX4, ETNK2, ZNF367, AQP1, MYOZ2, STX8, LMO3, CASP4,
NPC2, PHYH, ERCC5, IVL, PDLIM7, ATP6V1A, HOXA1, CASP12, NCAPG2, FOSB, NR4A2, IRF9, GAS1, MTHFR, OAT, CTH, IVNS1ABP, TUBB2B, MB, CDCA5, SLC22A6, VCP, PNRC1, SOD3, BMP2,
APOA1, PON1, HUWE1, FAM171A1, SCN7A, NAT2, PWP2, HYI, RNASEH1, POLR2E, C1QTNF6, CARM1, LDB1, ALPI, YWHAB, PAFAH1B1, JUP, PSMC2, IFIT2, GINS2, PPIF, CHKA, CDH11, ESPL1, EGR2,
PRDX2, GLO1, PTGIS, IGFBP7, AK2, PPL, TNFAIP2, SOX17, GAD2, LOX, PITX1, TBXT, XDH, KLRK1, CD59, RARB, FAM171B, SLFN5, TSSC4, RRP9, TNFRSF21, TST, TCF19, TAF12, CREBBP,
CCKBR, BCHE, SFRP1, PRSS8, GTSE1, PSMA1, ICAM1, SHCBP1, SEC31B, AOC1, NUDT21, PRKAA2, SREBF1, NINJ1, IER2, ISG20, CLDN3, PSMB3, EEF1G, NOLC1, CAPS, IRAK1, RASA2, CCL20, PDGFRB,
COL2A1, CALN1, QARS, SF3B3, ISLR, MECR, IL15RA, TSPAN1, EPHA2, MT1E, COL5A2, TRAF1, FBXO5, ACTG2, POLA1, WIPI1, XPC, TFDP1, SRSF1, CYP2E1, UGT1A7, PPARGC1A, PTPRF, MCAM, PSMA2,
STC1, HPX, SULF2, HNF1A, MICB, ADIPOQ, ARCN1, ILF2, DHX15, PDCD11, SLC49A4, NDUFB7, TNFAIP3, TNFSF11, CLPTM1, MNT, MALL, TMEM38B, MRPL33, OGFR, WDR5, PDCD6, HES2, MRPL20, PRSS35,
IL17RA, NIBAN2, CUTC, RPL22L1, FOXL2, DNMBP, SERPINA3, CIDEA, PRSS23, MLH1, ANGPT1, LPAR1, S100P, ADAM17, EED, BET1, CACNB2, PGPEP1, COX7A2L, RBMS3, ZMAT3, TEK, PLK3, EPHX2, TH,
PTMA, ID4, GSTA1, CYBB, TICAM1, CTSA, ASH1L, MMP17, PXK, API5, CDC73, FPGS, GPR35, MARK1, H1-2, NRG4, MYRIP, DLGAP5, COL11A1, NCAM1, NR2F2, RCOR1, S1PR1, SERPINA7, SLC1A4,
APOD, STK32C, PML, PAX6, SLPI, HNRNPA2B1, PNPLA2, HSPA1L, AK4, TGM2, FABP1, PTBP2, RHOJ, MLF1, KAT14, ACACB, LYN, CDCA8, CHAC2, GPD2, FGF4, CENPE, XPA, RTN4, CABYR,
BCS1L, ADAMTS7, ORC6, SH3BP2, RSU1, GH1, TXN, GDF9, MMP10, PTGER3, RRAD, CHFR, NR1D2, ADIPOR2, SHB, SCIN, CENPW, SNRNP25, ZMYM3, TGIF2, SLC6A20, IRAG2, PEG10, CCNDBP1, NUCB1,
CCL3, ITGB4, CDCA3, AGTR1, TTK, MGST1, SDC2, LAMC2, HS6ST2, PPP1R15A, NTN4, AMPD2, CD3E, MASTL, MAD1L1, SOX5, NUS1, PRKX, PMPCB, MIR200B, MEOX1, EFNB3, POLD2, STRN3, CHEK2,
C1QB, YWHAZ, DNAJC3, SLC1A5, ABCC13, CANX, SDC1, PPARA, ME1, SLC9A1, TBX3, AGT, NDUFA1, YPEL2, EIF4EBP1, MAOA, NRIP3, AKTIP, SYTL2, DEPDC1, ATF7IP, DLGAP4, MAP1A, CBX1, RND3,
CD40LG, ACTA1, NDRG1, SPTBN1, GATA6, CSTB, PER1, WT1, RBL2, IL12B, KCNJ16, MXD4, GDPD5, MPZL2, SLC39A11, GTPBP4, CLEC11A, CPT1B, RALGPS2, CYB561, WNT10B, PXMP4, MRPL49, GABRP, APLP1,
DDOST, BACE2, GOLM1, LAT, CD5L, TAF9, PRDX3, ACOT1, MAF, AGER, FGF7, TTR, SETD5, PRKCSH, GFI1, GTF2B, INPP4B, PRPF8, MADD, NAIP, CFP, PDSS1, PLLP, HSPB3, KIF11,
UBE2K, CCT8, PTPRA, RERG, MYH14, NECTIN1, DVL1

Gene set: Uterine Neoplasms
Link: http://ctdbase.org/detail.go?type=disease&acc=MESH:D014594
